microRNA set: extracellular matrix disassembly
Species: Homo sapiens
Database: miEAA, miRPathDB GO Biological process mature

microRNAs (10):
hsa-miR-133b hsa-miR-140-5p hsa-miR-143-3p hsa-miR-145-5p hsa-miR-203a-5p hsa-miR-29b-3p hsa-miR-302a-5p hsa-miR-451a hsa-miR-452-5p hsa-miR-9-5p
